# PMC7672319-mmc2.xlsx-Stemness MSigDB62sel gmx-MIKKELSEN PLURIPOTENT STATE UP

Organism: Homo sapiens
Source: Enrichr library Rummagene signatures
Set type: gene sets mined from supplementary tables of open-access papers
Resource: https://rummagene.com/

Labelled up (12):
ASH2L CBX7 CCNB1 DNMT3L DPPA5 KAT6B LIN28A NANOG NANOGP1 NANOGP8 SUV39H2 ZFP42

Study: PMC7672319
